Conus rolani: curated Gene Ontology annotations
Source: UniProt-GOA
Evidence codes: EXP inferred from experiment

extracellular region (cellular component, GO:0005576)
- P0DQT5 (Consomatin Ro1): located in, EXP PMID:35319982
